Compounds and their targets, DGIdb
Organism: Homo sapiens

N/OFQ-NH2: OPRL1 (agonist; GuideToPharmacology)
AC-RYYRWK-NH2: OPRL1 (agonist; GuideToPharmacology)
SCH486757: OPRL1 (agonist; GuideToPharmacology)
[3H]LEU-N/OFQ: OPRL1 (agonist; GuideToPharmacology)
[3H]N/OFQ: OPRL1 (agonist; GuideToPharmacology)
[(PF)PHE4]N/OFQ-(1-13)-NH2: OPRL1 (agonist; GuideToPharmacology)
(R)-RO65-6570: OPRL1 (agonist; GuideToPharmacology)
UFP-102: OPRL1 (agonist; GuideToPharmacology)
NOCICEPTIN/ORPHANIN FQ: OPRL1 (agonist; GuideToPharmacology, TTD); OPN4 (TTD)
LY2940094: OPRL1 (inhibitor; ChEMBL, GuideToPharmacology, TTD)
JTC-801: OPRL1 (inhibitor; DTC, GuideToPharmacology); SMAD3 (DTC)
[NPHE1]N/OFQ-(1-13)-NH2: OPRL1 (inhibitor; GuideToPharmacology)
UFP-101: OPRL1 (inhibitor; GuideToPharmacology)
PEPTIDE III-BTD: OPRL1 (inhibitor; GuideToPharmacology)
COMPOUND 24 [PMID: 16451050]: OPRL1 (inhibitor; GuideToPharmacology)
SB 612111: OPRL1 (inhibitor; GuideToPharmacology)
NIK-21273: OPRL1 (inhibitor; GuideToPharmacology)
J-113397: OPRL1 (inhibitor; GuideToPharmacology)
ALPHA-ENDORPHIN: OPRM1 (DTC)
PHENCYCLIDINE HYDROCHLORIDE: OPRM1 (DTC)
CLOCINNAMOX: OPRM1 (DTC)
MARAVIROC: OPRM1 (DTC); CCR5 (inhibitor; ChEMBL, DTC, GuideToPharmacology, PharmGKB, TEND, TTD, TdgClinicalTrial); CYP3A5 (PharmGKB)
SB-0304: OPRM1 (DTC); OPRD1 (DTC)
LEVOMETHADONE: OPRM1 (PharmGKB); COMT (PharmGKB)
LEVOMETHADYL: OPRM1 (TEND, TdgClinicalTrial); KCNH2 (PharmGKB); OPN4 (TTD)
METHADYL ACETATE: OPRM1 (TEND, TdgClinicalTrial); OPN4 (TTD)
ANILERIDINE: OPRM1 (TEND, TdgClinicalTrial); OPN4 (TTD)
DIPHENOXYLATE: OPRM1 (TEND, TdgClinicalTrial); OPN4 (TTD)
PEG-NALOXOL: OPRM1 (TdgClinicalTrial)
ADL7445: OPRM1 (TdgClinicalTrial)
SAMIDOPRHAN: OPRM1 (TdgClinicalTrial)
FRAKEFAMIDE: OPRM1 (agonist; ChEMBL)
DIFENOXIN HYDROCHLORIDE: OPRM1 (agonist; ChEMBL)
OXYCODONE TEREPHTHALATE: OPRM1 (agonist; ChEMBL)
LEVOMETHADYL ACETATE HYDROCHLORIDE: OPRM1 (agonist; ChEMBL)
FENTANYL HYDROCHLORIDE: OPRM1 (agonist; ChEMBL)
DIACETYLMORPHINE: OPRM1 (agonist; ChEMBL)
PROPOXYPHENE NAPSYLATE: OPRM1 (agonist; ChEMBL)
LEVORPHANOL TARTRATE: OPRM1 (agonist; ChEMBL)
MORPHINE SULFATE: OPRM1 (agonist; ChEMBL)
